NOL9 (Homo sapiens): relations recorded in MSigDB transcription factor motif sets

NOL9 has its expression controlled by CEBPA; MYOD1; MYOG; REPIN1; RUNX1; TCF3; UBP1.